GO term: ribosome assembly
Species: Rattus norvegicus
Database: Gene Ontology annotations
Description: The aggregation, arrangement and bonding together of the mature ribosome and of its subunits.
Identifier: GO:0042255
Parent terms: is a membraneless organelle assembly; part of ribosome biogenesis
Child terms with annotated genes: ribosomal large subunit assembly (31); ribosomal small subunit assembly (27); cytosolic ribosome assembly (10); mitochondrial ribosome assembly (29)
Aspect: biological process
Evidence codes: IEA electronic annotation; ISO sequence orthology

Genes annotated directly (3):
- Dhx29 (DExH-box helicase 29): involved in, IEA; ISO
- Eif2a (eukaryotic translation initiation factor 2A): involved in, IEA; ISO
- Nip7 (nucleolar pre-rRNA processing protein NIP7): involved in, IEA

Genes annotated directly: involved in, ISO (4):
Eif1ax, Dhx37, Eif5b, Eif5

Further genes annotated to more specific terms (66):
Abt1, Bop1, Brix1, C1qbp, Ddx28, Ddx3x, Dhx30, Efl1, Eif6, Eral1, Fastkd2, Fau, Gtpbp10, Gtpbp6, Gtpbp8, LOC120101650, Malsu1, Mcat, Mdn1, Mettl15, Mettl17, Mief1, Mpv17l2, Mrm2, Mrm3,
Mrps2, Mrto4, Mterf3, Mterf4, Mtg1, Mtg2, Ndufab1, Ngrn, Noa1, Nop2, Nop53, Nsun2, Nsun4, Prkdc, Pwp2, Rbfa, Rcc1l, Rpf2, Rpl10l, Rpl11, Rpl24, Rpl38, Rpl5, Rps10, Rps14,
Rps15, Rps19, Rps2, Rps25, Rps28, Rps28-ps4, Rps28-ps5, Rps6, Rpsa, Rrp7a, Rrs1, Sbds, Tfb1m, Tufm, Xrcc5, Zfp574
